trehalose metabolic process (GO:0005991)
Homo sapiens, miEAA, GO Annotations indirect mature

microRNAs (1):
- hsa-miR-335-5p
